Organism: Homo sapiens
Source: KEA3, Cheng.PPI library
Content: binding partners compiled by Cheng and colleagues

Interacting proteins (35):
- MAP1B (microtubule associated protein 1B)
- CNKSR1 (connector enhancer of kinase suppressor of Ras 1)
- NEDD4 (NEDD4 E3 ubiquitin protein ligase)
- FOXO1 (forkhead box O1)
- IL2RG (interleukin 2 receptor subunit gamma)
- GABARAP (GABA type A receptor-associated protein)
- TP53 (tumor protein p53)
- CUL5 (cullin 5)
- MBP (myelin basic protein)
- THAP12 (THAP domain containing 12)
- RASSF6 (Ras association domain family member 6)
- RASSF1 (Ras association domain family member 1)
- LATS1 (large tumor suppressor kinase 1)
- GABARAPL1 (GABA type A receptor associated protein like 1)
- RASSF5 (Ras association domain family member 5)
- GCDH (glutaryl-CoA dehydrogenase)
- MAP1LC3A (microtubule associated protein 1 light chain 3 alpha)
- YWHAG (tyrosine 3-monooxygenase/tryptophan 5-monooxygenase activation protein gamma)
- STK3 (serine/threonine kinase 3)
- RASSF3 (Ras association domain family member 3)
- SIRT1 (sirtuin 1)
- CSN1S1 (casein alpha s1)
- MAP1LC3C (microtubule associated protein 1 light chain 3 gamma)
- ELAVL1 (ELAV like RNA binding protein 1)
- H2AX (H2A.X variant histone)
- H2BC21 (H2B clustered histone 21)
- SAV1 (salvador family WW domain containing protein 1)
- CASP3 (caspase 3)
- TAOK1 (TAO kinase 1)
- MAP1LC3B (microtubule associated protein 1 light chain 3 beta)
- AKT1 (AKT serine/threonine kinase 1)
- RASSF4 (Ras association domain family member 4)
- RASSF2 (Ras association domain family member 2)
- GABARAPL2 (GABA type A receptor associated protein like 2)
- KRT17 (keratin 17)

Kinase: STK4 (serine/threonine kinase 4)
